cell-cell fusion (GO:0140253)
Homo sapiens, miEAA, GO Annotations indirect mature

microRNAs (8):
- hsa-miR-192-5p
- hsa-miR-215-5p
- hsa-miR-21-5p
- hsa-miR-337-3p
- hsa-miR-6868-3p
- hsa-miR-202-5p
- hsa-miR-3667-3p
- hsa-miR-6734-3p
